# retinitis pigmentosa 40

Organism: Mus musculus
Source: Alliance of Genome Resources disease annotations
Evidence codes: IEA electronic annotation; TAS traceable author statement

A retinitis pigmentosa that has material basis in mutation in the PDE6B gene on chromosome 4p16.

Associated genes (1):
- Pde6b (phosphodiesterase 6B, cGMP, rod receptor, beta polypeptide): implicated, TAS (Pde6b<rd1>) PMID:18776951; TAS (Pde6b<atrd2>) PMID:16123450; TAS PMID:16123450; 4 more | implicated via orthology, IEA based on PDE6B (Hsa)

Identifier: DOID:0110375
Synonyms: Rod-cone dysplasia 1; Rod-cone dysplasia 1a; RP40
Parent terms: is a autosomal recessive disease; is a retinitis pigmentosa
